Pathway: arsenate detoxification I (glutaredoxin)
Species: Mus musculus
Database: MouseCyc, ConsensusPathDB

Genes (7):
As3mt, Gsto1, Nhlrc2, Pnp, Pnp2, Txndc16, Txnl4b
